Organism: Homo sapiens
Source: Enrichr library lncHUB lncRNA Co-Expression
Set type: genes whose expression correlates most with the named gene across public RNA-seq samples
Resource: https://amp.pharm.mssm.edu/lnchub/

Genes (100):
- PIGW (phosphatidylinositol glycan anchor biosynthesis class W)
- KIF2A (kinesin family member 2A)
- TSGA13 (testis specific 13)
- PSME3 (proteasome activator subunit 3)
- RNASEH1 (ribonuclease H1)
- NUP98 (nucleoporin 98 and 96 precursor)
- SETSIP (SET like protein)
- POTEE (POTE ankyrin domain family member E)
- EIF4G2 (eukaryotic translation initiation factor 4 gamma 2)
- RAB35 (RAB35, member RAS oncogene family)
- DNAJC24 (DnaJ heat shock protein family (Hsp40) member C24)
- MISFA (mitochondrial sheath formation associated)
- SPATA21 (spermatogenesis associated 21)
- GNL3L (G protein nucleolar 3 like)
- CENPI (centromere protein I)
- TAF1A (TATA-box binding protein associated factor, RNA polymerase I subunit A)
- GNAT2 (G protein subunit alpha transducin 2)
- GARS1 (glycyl-tRNA synthetase 1)
- KDM1B (lysine demethylase 1B)
- SLC9B1 (solute carrier family 9 member B1)
- TSR1 (TSR1 ribosome maturation factor)
- URB2 (URB2 ribosome biogenesis homolog)
- HASPIN (histone H3 associated protein kinase)
- MARS2 (methionyl-tRNA synthetase 2, mitochondrial)
- KIF4B (kinesin family member 4B)
- EIF3A (eukaryotic translation initiation factor 3 subunit A)
- HARBI1 (harbinger transposase derived 1)
- MIEF1 (mitochondrial elongation factor 1)
- PATL1 (PAT1 homolog 1, processing body mRNA decay factor)
- CSNK1A1L (casein kinase 1 alpha 1 like)
- B3GALNT2 (beta-1,3-N-acetylgalactosaminyltransferase 2)
- INCENP (inner centromere protein)
- ADNP2 (ADNP homeobox 2)
- GART (phosphoribosylglycinamide formyltransferase, phosphoribosylglycinamide synthetase, phosphoribosylaminoimidazole synthetase)
- KPNA3 (karyopherin subunit alpha 3)
- BTBD10 (BTB domain containing 10)
- PANX1 (pannexin 1)
- CAPRIN1 (cell cycle associated protein 1)
- MTHFD1L (methylenetetrahydrofolate dehydrogenase (NADP+ dependent) 1 like)
- CSTF2 (cleavage stimulation factor subunit 2)
- NUP160 (nucleoporin 160)
- ZSCAN20 (zinc finger and SCAN domain containing 20)
- FAM120A2P (family with sequence similarity 120A2, pseudogene)
- DDX21 (DExD-box helicase 21)
- SLC7A1 (solute carrier family 7 member 1)
- ZFP91 (ZFP91 zinc finger protein, atypical E3 ubiquitin ligase)
- NCBP1 (nuclear cap binding protein subunit 1)
- YARS1 (tyrosyl-tRNA synthetase 1)
- PRMT3 (protein arginine methyltransferase 3)
- IPO7 (importin 7)
- TMED7-TICAM2 (TMED7-TICAM2 readthrough)
- NOP14 (NOP14 nucleolar protein)
- MROH8 (maestro heat like repeat family member 8)
- TANGO6 (transport and golgi organization 6 homolog)
- ABCF2 (ATP binding cassette subfamily F member 2)
- NAA15 (N-alpha-acetyltransferase 15, NatA auxiliary subunit)
- PHRF1 (PHD and ring finger domains 1)
- XPOT (exportin for tRNA)
- CSNK2A3 (casein kinase 2 alpha 3)
- POP1 (POP1 ribonuclease P/MRP subunit)
- GTF2H1 (general transcription factor IIH subunit 1)
- CDYL (chromodomain Y like)
- CKAP5 (cytoskeleton associated protein 5)
- SNX32 (sorting nexin 32)
- EIF2S1 (eukaryotic translation initiation factor 2 subunit alpha)
- NUP205 (nucleoporin 205)
- MCTS2 (MCTS family member 2)
- EAF1 (ELL associated factor 1)
- IARS1 (isoleucyl-tRNA synthetase 1)
- CARS1 (cysteinyl-tRNA synthetase 1)
- GTF2H3 (general transcription factor IIH subunit 3)
- TSNAX-DISC1 (TSNAX-DISC1 readthrough (NMD candidate))
- DCLRE1B (DNA cross-link repair 1B)
- PGAM4 (phosphoglycerate mutase family member 4)
- ZW10 (zw10 kinetochore protein)
- ZFP91-CNTF (ZFP91-CNTF readthrough (NMD candidate))
- PRKDC (protein kinase, DNA-activated, catalytic subunit)
- TARS1 (threonyl-tRNA synthetase 1)
- UBQLN1 (ubiquilin 1)
- GEMIN5 (gem nuclear organelle associated protein 5)
- CLP1 (cleavage factor polyribonucleotide kinase subunit 1)
- B3GALT9 (beta-1,3-galactosyltransferase 9)
- CLSPN (claspin)
- RPEL1 (ribulose-5-phosphate-3-epimerase like 1)
- FBXL18 (F-box and leucine rich repeat protein 18)
- HSPA8 (heat shock protein family A (Hsp70) member 8)
- UBE3C (ubiquitin protein ligase E3C)
- DHX37 (DEAH-box helicase 37)
- CKAP2L (cytoskeleton associated protein 2L)
- POLR1B (RNA polymerase I subunit B)
- SPTLC1 (serine palmitoyltransferase long chain base subunit 1)
- NCAPG2 (non-SMC condensin II complex subunit G2)
- ZNF143 (zinc finger protein 143)
- TBC1D31 (TBC1 domain family member 31)
- POTEJ (POTE ankyrin domain family member J)
- LARS2 (leucyl-tRNA synthetase 2, mitochondrial)
- KIF18A (kinesin family member 18A)
- CKAP2 (cytoskeleton associated protein 2)
- POLR1A (RNA polymerase I subunit A)
- RRM1 (ribonucleotide reductase catalytic subunit M1)

Gene list: CARS-AS1
